Gene list: STREPTONIGRIN
Species: Homo sapiens
Database: Harmonizome dataset DGIdb Drug Targets 2026
Description: Complex cytotoxic antibiotic obtained from Streptomyces flocculus or S. rufochronmogenus. It is used in advanced carcinoma and causes leukopenia. (Chemical Entities of Biological Interest Ontology, CHEBI_9287)
Link: https://dgidb.org/results?searchType=drug&searchTerms=STREPTONIGRIN
Set type: drug
Association: protein-drug associations by data aggregation and curation
Measurement: association by data aggregation

Genes (21):
PADI2 XDH PADI4 TP53 L3MBTL1 ATM BLM POLH POLB FEN1 USP1 POLI SMAD3 ATXN2 POLK ATAD5 IDH1 KDM4A MAPT VDR NFE2L2
